GO term: aspartate ammonia-lyase activity
Species: Escherichia coli K-12
Database: Gene Ontology annotations
Description: Catalysis of the reaction: L-aspartate = fumarate + NH4+.
Identifier: GO:0008797
Parent terms: is a ammonia-lyase activity
Aspect: molecular function
Evidence codes: EXP inferred from experiment; IBA biological aspect of ancestor; IDA direct assay; IEA electronic annotation

Genes annotated directly (1):
- aspA (aspartate ammonia-lyase): enables, EXP PMID:1897995; EXP PMID:2853974; EXP PMID:33012071; EXP PMID:4584395; 6 more
